Disease: psoriatic arthritis
Species: Rattus norvegicus
Database: Rat Genome Database disease ontology annotations
Description: An arthritis that is characterized by joint inflammation that usually occurs in combination with psoriasis.
Identifier: DOID:9008
Synonyms: arthritic psoriasis; arthritis psoriatica; arthropathic psoriasis; Psoriasis Arthropathica; psoriatic arthropathy
Parent terms: is a autoimmune disease of skin and connective tissue; is a spondyloarthropathy; is a primary immunodeficiency disease; is a arthritis; is a psoriasis
Evidence codes: ISO sequence orthology

Genes annotated directly (25):
- Ccr2 (C-C motif chemokine receptor 2): susceptibility, ISO PMID:20153665
- Runx2 (RUNX family transcription factor 2): ISO from CTD PMID:20008919
- Cyp1a1 (cytochrome P450, family 1, subfamily a, polypeptide 1): susceptibility, ISO PMID:15124938
- Traf3ip2 (Traf3 interacting protein 2): ISO from CTD PMID:20953186
- Lta (lymphotoxin alpha): ISO from CTD PMID:12746914 | susceptibility, ISO from OMIM | treatment, ISO PMID:22480318
- Il12b (interleukin 12B): ISO from CTD PMID:20953186
- Ptpn22 (protein tyrosine phosphatase, non-receptor type 22): ISO PMID:21410964
- Il17a (interleukin 17A): severity, ISO PMID:24567524 | treatment, ISO PMID:23361084
- Bmp4 (bone morphogenetic protein 4): ISO from CTD PMID:20008919
- Mmp3 (matrix metallopeptidase 3): ISO PMID:11796404
- Mefv (MEFV innate immunity regulator, pyrin): ISO from CTD PMID:17408446
- Mme (membrane metallo-endopeptidase): ISO from ClinVar PMID:25741868
- Tnf (tumor necrosis factor): ISO from CTD PMID:12746914; ISO from ClinVar PMID:12759288 | susceptibility, ISO PMID:9326391
- Pecam1 (platelet and endothelial cell adhesion molecule 1): ISO PMID:22751595
- Stat4 (signal transducer and activator of transcription 4): ISO PMID:22328738
- Il13 (interleukin 13): susceptibility, ISO PMID:19554022; ISO PMID:21349879
- Stat3 (signal transducer and activator of transcription 3): ISO PMID:23127549
- Cd68 (Cd68 molecule): ISO from CTD PMID:19732956
- Nod2 (nucleotide-binding oligomerization domain containing 2): ISO from ClinVar PMID:11385576
- Mmp1 (matrix metallopeptidase 1): ISO PMID:9972954
- Nos2 (nitric oxide synthase 2): ISO from CTD PMID:20953189
- Irak1 (interleukin-1 receptor-associated kinase 1): susceptibility, ISO PMID:20500689
- Ccl4 (C-C motif chemokine ligand 4): ISO PMID:16936328
- Nr4a2 (nuclear receptor subfamily 4, group A, member 2): ISO from CTD PMID:19732956
- Fbxl19 (F-box and leucine-rich repeat protein 19): ISO from CTD PMID:20953189

Shown not to apply (2):
- Stat3 : no association, ISO PMID:23127549
- Ptpn22 : no association, ISO PMID:15934099
